positive regulation of neurofibrillary tangle assembly
Macaca mulatta, Gene Ontology annotations

Any process that activates or increases the frequency, rate or extent of neurofibrillary tangle assembly.

Identifier: GO:1902998
Synonyms: positive regulation of neurofibrillary tangle formation; up regulation of neurofibrillary tangle assembly; up regulation of neurofibrillary tangle formation; up-regulation of neurofibrillary tangle assembly; up-regulation of neurofibrillary tangle formation; upregulation of neurofibrillary tangle assembly
Parent terms: is a positive regulation of inclusion body assembly; is a regulation of neurofibrillary tangle assembly
Regulates: positively regulates neurofibrillary tangle assembly
Aspect: biological process
Evidence codes: IEA electronic annotation

Genes annotated directly (1):
- CLU (clusterin): involved in, IEA
